M10.3 Platelet
Homo sapiens, BloodGen3 blood transcription modules

Module aggregate: A34
Method: co-expression across 16 blood transcriptome conditions

Genes (20):
CLDN5, DAB2, BMP6, NAT8B, RUFY1, GP1BA, MMD, CLEC1B, HS.25318, ZNF185, TSC22D1, VCL, PTCRA, PGRMC1, ACRBP, CAVIN2, CDC14B, TUBB1, FHL1, GRAP2
